TYKRIL
Homo sapiens, LncTarD

Positively regulated targets (1):
- PDGFRB (platelet derived growth factor receptor beta): Pulmonary hypertension, cell proliferation(+);apoptosis process(-); PMID 32634060

Negatively regulated targets (1):
- TP53 (tumor protein p53): Pulmonary hypertension, transcriptional regulation, cell proliferation(+);apoptosis process(-); PMID 32634060
